Organism: Nakaseomyces glabratus CBS 138
Source: Gene Ontology annotations
Aspect: cellular component
Evidence codes: IEA electronic annotation

Genes annotated directly (2):
- CAGL0L01991g: part of, IEA
- CAGL0M00396g: part of, IEA

GO term: TTT Hsp90 cochaperone complex
A Hsp90 cochaperone complex acting as an adapter between Hps90 and its substrates, members of the PIKK kinase family.
Identifier: GO:0110078
Synonyms: Tel2-Tti1-Tti2; TELO2-TTI1-TTI2; Triple T complex; TTT complex
Parent terms: is a protein-containing complex
